Organism: Rattus norvegicus
Source: Gene Ontology annotations
Aspect: biological process
Evidence codes: IBA biological aspect of ancestor; IEA electronic annotation; ISO sequence orthology; ISS sequence or structural similarity

Genes annotated directly (8):
- Dph2 (diphthamide biosynthesis 2): involved in, IEA; ISS; IBA; ISO
- Dph3 (diphthamide biosynthesis 3): involved in, IEA
- Dph6 (diphthamine biosynthesis 6): involved in, IBA; IEA
- Dnajc24 (DnaJ heat shock protein family (Hsp40) member C24): involved in, IEA; ISO
- Atp6v0b (ATPase H+ transporting V0 subunit B): involved in, IEA
- Dph7 (diphthamide biosynthesis 7): involved in, ISS; IBA; IEA; ISO
- Dph5 (diphthamide biosynthesis 5): involved in, IEA; ISO
- Dph1 (diphthamide biosynthesis 1): involved in, IEA; ISO

GO term: protein histidyl modification to diphthamide
The modification of peptidyl-histidine to 2'-(3-carboxamido-3-(trimethylammonio)propyl)-L-histidine, known as diphthamide, found in translation elongation factor EF-2. The process occurs in eukaryotes and archaea but not eubacteria.
Identifier: GO:0017183
Synonyms: peptidyl-diphthamide anabolism from peptidyl-histidine; peptidyl-diphthamide biosynthetic process from peptidyl-histidine; peptidyl-diphthamide formation from peptidyl-histidine; peptidyl-diphthamide synthesis from peptidyl-histidine
Parent terms: is a protein modification process
